Organism: Homo sapiens
Source: Enrichr library Elsevier Pathway Collection
Set type: genes taking part in a curated pathway
Resource: http://www.transgene.ru/disease-pathways/

Genes (13):
SLC2A9 TNFRSF11B SP7 IL1B SLC17A3 CXCL8 PRPS1 RUNX2 SLC22A12 BGLAP HPRT1 ABCG2 IBSP

Set: Proteins with Altered Expression in Gout
